Organism: Homo sapiens
Source: ChEA3 tissue library, endocrine glands
Content: genes co-expressed with the factor in samples of this tissue

Co-expressed genes (300):
AL592183.1, RLN2, C3orf18, DBNDD1, SYNGR4, DRC7, TNNI3K, AC026248.1, HNRNPA3P12, SMC1B, CKLF-CMTM1, MTMR8, CFAP210, PKP2, DNMT3L, AC098831.4, FHIT, PCDHB5, CGN, MGAT4EP, PAX3, HERC2P7, HMGA1P3, ACSM6, SPO11,
TMEM109, GARIN1B, ENSAP1, OR8B6P, PCDHB17P, RP11-560B16.5, GNMT, OR13C3, CXorf58, RPS3AP1, RP11-366M4.17, HSPD1P11, HORMAD2, RP11-123M21.2, DNAJC5G, RP11-138H8.4, OR3A1, RPS24P17, RP3-514P16.1, RP13-580B18.2, RPL12P34, SPATA22, RP11-1072N2.2, DRGX, SLC8A3,
RPL23AP62, RP11-467L19.8, OR8B7P, GABARAPL3, PRG4, RPS24P13, RP11-266L9.1, FHP1, RP11-603B24.1, CYLC2, RPL23AP28, ACTG1P19, DDX50P2, RPL6P25, RANP4, FH, RP11-295H24.3, RPS15AP12, TPM3P9, PCDHB18P, RP5-1107A17.2, FBXO45, TP73, AL360294.1, ANP32BP3,
CACNG2, RP11-65N13.6, REEP1, RP3-399J4.2, RP11-567M21.3, FAUP2, RP11-6B6.3, RBM8B, HOXD10, TPI1P1, AC115617.2, C22orf46P, RPSAP18, RP11-349N19.2, ZNF354C, EEIG1, TCP11, RP11-129B9.1, NPM1P35, RPS4XP9, TFB1M, LAMB4, SHC1P2, G6PC1, RAB15,
RP11-277P12.6, SVOP, RAD51AP2, PXDNL, ATP5F1A, DNAH3, MGAT4A, RP11-257K9.8, DDX50, LINC03042, DNAJC21, RP4-706A16.3, HORMAD1, AC008686.1, RAB6C-AS1, TERB1, AMFR, RUNX3, ZDHHC22, GCNT4, TBX6, BEST2, UBTFL9, AC108039.1, RP11-149F8.3,
ADGRG2, WNT3, DUSP18, PAGE2B, RP11-177B4.1, TTC22, GABRP, LINC00933, FMO5, RP1-27O5.3, DUX4L19, CCR6, PLCB1, EHF, CH17-5A7.1, ANGPT4, ERBB3, TMEM39A, AADAT, APELA, IL10, SUGT1P2, ARHGEF26, LRRFIP1, NANOS3,
SIX1, RAC1, DCAF7, RP5-890O15.3, OSTF1, RPS6P21, BACH2, TRAFD1, TEN1, RPL23AP24, RP11-307L3.2, GCM2, NEDD9, AL928654.7, DCAF4L2, STEAP3, H2AC1, MCTS2, EPB41L3, AXDND1, RPL5P12, RP11-592N21.1, CTB-159G17.4, NRN1, ESRRG,
CHMP4B, AC006994.3, UNC50, WASH4P, RP1-89D4.1, DBI, RPSAP29, MORN5, SPTB, CASR, CFAP410, EI24, EMX1, RPS6KL1, NLRP5, PIGH, TNFRSF19, DNAL1, RPL31P2, KLF17P2, SYCP2, ARHGAP42P5, RAPGEF5, CABP4, COBL,
FMNL1, SOCS2, AC009487.6, SYCP2L, DMRT2, PLEKHG6, SLC36A1, BSPRY, C10orf95, ALDH3B2, TM4SF5, NPAP1P3, FA2H, SCRN1, SCN11A, PTN, BCOR, MTND1P32, BCAT2, IFT88, SRGAP1, C1QBP, CLEC2L, CXCL16, LRRC37A9P,
GCNT1, MAST4, RP11-290L7.5, CLIC6, TPM4P1, KCNH3, WDR45B, HCAR1, CD109, TEN1-CDK3, NANOGP1, GREM2, RNF217, PVALB, CLN8, RCAN1, RP11-43P5.1, CRACD, PCDHAC2, KIF13B, CHDH, GPR160, POLL, MYO6, FLG2,
SLC9A3, EPHA7, PGM5P4, TNFRSF18, LOC102723475, GFAP, GDE1, TDRKH, PRAME, GATA3, EYA1, ATP10B, TC2N, PAX1, CISD1, ACSL3, PGCKA1, AC013461.1, RPSAP74, SYT12, SLC22A3, KANSL1L, VMO1, AC073055.2, MCC,
FAM25C, GIGYF2, SOWAHB, SPATA17, TP63, CCNO, AC009950.1, SUN3, RP11-204K16.1, FAM107B, SALL4, AC009302.2, SLC6A20, RP1-128M12.3, LUZP4, SRGAP2B, LRRC61, TINF2, ARSG, IL12B, CCDC160, EGLN3, FRG1, IPMK, NEIL2

Transcription factor: GRHL1 (grainyhead like transcription factor 1)
